Organism: Homo sapiens
Source: RegNetwork

Targets (10):
- KMT2A (lysine methyltransferase 2A)
- NKX3-1 (NK3 homeobox 1)
- HDAC8 (histone deacetylase 8)
- NCAM1 (neural cell adhesion molecule 1)
- AGO1 (argonaute RISC component 1)
- AXIN2 (axin 2)
- UBE2I (ubiquitin conjugating enzyme E2 I)
- SDCBP (syndecan binding protein)
- DHX9 (DExH-box helicase 9)
- DICER1 (dicer 1, ribonuclease III)

Regulator: SOX4 (SRY-box transcription factor 4)
